Organism: Sus scrofa
Source: Gene Ontology annotations
Aspect: biological process
Evidence codes: IEA electronic annotation

Genes annotated directly (1):
- CCR2 (C-C motif chemokine receptor 2): involved in, IEA

GO term: T-helper 17 cell chemotaxis
The directed movement of a T-helper 17 cell in response to an external stimulus.
Identifier: GO:0035705
Synonyms: Th17 cell chemotaxis
Parent terms: is a T cell chemotaxis
